Organism: Mus musculus
Source: Alliance of Genome Resources disease annotations
Evidence codes: IEA electronic annotation

Associated genes (1):
- Rsph4a (radial spoke head 4 homolog A (Chlamydomonas)): implicated via orthology, IEA based on RSPH4A (Hsa)

Disease: primary ciliary dyskinesia 11
A primary ciliary dyskinesia that is characterized by reduced exercise tolerance, chronic wet cough, recurrent respiratory infections, bronchiectasis, nasal symptoms, ear obstruction with consequent hearing problems, low weight, and short stature, and has material basis in homozygous or compound heterozygous mutation in the RSPH4A gene on chromosome 6q22.
Identifier: DOID:0110602
Synonyms: CILD11; primary ciliary dyskinesia 11, without situs inversus
Parent terms: is a primary ciliary dyskinesia
